nuclear type mitochondrial complex I deficiency 14
Xenopus laevis, Alliance of Genome Resources disease annotations

A nuclear type mitochondrial complex I deficiency that has material basis in homozygous or compound heterozygous mutation in the NDUFA11 gene on chromosome 19p13.3.

Identifier: DOID:0112094
Synonyms: MC1DN14; NDUFA11-RELATED CONDITION
Parent terms: is a autosomal recessive disease; is a nuclear type mitochondrial complex I deficiency
Evidence codes: IEA electronic annotation

Associated genes (2):
- ndufa11.S (NADH:ubiquinone oxidoreductase subunit A11 S homeolog): implicated via orthology, IEA based on NDUFA11 (Hsa)
- ndufa11.L (NADH:ubiquinone oxidoreductase subunit A11 L homeolog): implicated via orthology, IEA based on NDUFA11 (Hsa)
